Gene list: Idiopathic hypercalciuria ORPHA:2197
Species: Homo sapiens
Database: Enrichr library Orphanet Augmented 2021
Set type: genes associated with a disease
Resource: http://www.orphadata.org/

Genes (101):
- AKR1D1 (aldo-keto reductase family 1 member D1)
- C9 (complement C9)
- LEPR (leptin receptor)
- AGXT2 (alanine--glyoxylate aminotransferase 2)
- HJV (hemojuvelin BMP co-receptor)
- ITIH1 (inter-alpha-trypsin inhibitor heavy chain 1)
- CPB2 (carboxypeptidase B2)
- ALDH8A1 (aldehyde dehydrogenase 8 family member A1)
- SERPINC1 (serpin family C member 1)
- GC (GC vitamin D binding protein)
- CFHR2 (complement factor H related 2)
- DAO (D-amino acid oxidase)
- CCND2P1 (cyclin D2 pseudogene 1)
- CYP3A7 (cytochrome P450 family 3 subfamily A member 7)
- SLC25A47 (solute carrier family 25 member 47)
- C3P1 (complement 3 precursor pseudogene)
- CYP7A1 (cytochrome P450 family 7 subfamily A member 1)
- SMLR1 (small leucine rich protein 1)
- KNG1 (kininogen 1)
- MBL2 (mannose binding lectin 2)
- PON1 (paraoxonase 1)
- USH2A (usherin)
- ACMSD (aminocarboxymuconate semialdehyde decarboxylase)
- SLC22A10 (solute carrier family 22 member 10 (gene/pseudogene))
- F11 (coagulation factor XI)
- SLC6A13 (solute carrier family 6 member 13)
- CFHR5 (complement factor H related 5)
- CYP2A6 (cytochrome P450 family 2 subfamily A member 6)
- CFHR4 (complement factor H related 4)
- RDH16 (retinol dehydrogenase 16)
- SLC2A2 (solute carrier family 2 member 2)
- SLC22A9 (solute carrier family 22 member 9)
- BAAT (bile acid-CoA:amino acid N-acyltransferase)
- FGL1 (fibrinogen like 1)
- PLG (plasminogen)
- HPR (haptoglobin-related protein)
- HAO1 (hydroxyacid oxidase 1)
- F9 (coagulation factor IX)
- ADCY10 (adenylate cyclase 10)
- PKLR (pyruvate kinase L/R)
- SLCO1B1 (solute carrier organic anion transporter family member 1B1)
- CFHR3 (complement factor H related 3)
- SLC22A1 (solute carrier family 22 member 1)
- GPLD1 (glycosylphosphatidylinositol specific phospholipase D1)
- ACSM2B (acyl-CoA synthetase medium chain family member 2B)
- CPN2 (carboxypeptidase N subunit 2)
- C8B (complement C8 beta chain)
- UGT2B10 (UDP glucuronosyltransferase family 2 member B10)
- CYP4A22 (cytochrome P450 family 4 subfamily A member 22)
- STAB2 (stabilin 2)
- CYP2A7 (cytochrome P450 family 2 subfamily A member 7)
- SLC30A10 (solute carrier family 30 member 10)
- ITIH2 (inter-alpha-trypsin inhibitor heavy chain 2)
- COLEC11 (collectin subfamily member 11)
- F2 (coagulation factor II, thrombin)
- SLC17A1 (solute carrier family 17 member 1)
- UPP2 (uridine phosphorylase 2)
- SLC17A2 (solute carrier family 17 member 2)
- CYP3A4 (cytochrome P450 family 3 subfamily A member 4)
- CYP4A11 (cytochrome P450 family 4 subfamily A member 11)
- ADH4 (alcohol dehydrogenase 4 (class II), pi polypeptide)
- GDF2 (growth differentiation factor 2)
- PAQR9 (progestin and adipoQ receptor family member 9)
- ABCG8 (ATP binding cassette subfamily G member 8)
- OIT3 (oncoprotein induced transcript 3)
- RTP3 (receptor transporter protein 3)
- UGT2B27P (UDP glucuronosyltransferase family 2 member B27, pseudogene)
- ANGPTL3 (angiopoietin like 3)
- AKR1C4 (aldo-keto reductase family 1 member C4)
- HPX (hemopexin)
- PAH (phenylalanine hydroxylase)
- AFM (afamin)
- ACOT12 (acyl-CoA thioesterase 12)
- CYP2C9 (cytochrome P450 family 2 subfamily C member 9)
- PKD1L3 (polycystin 1 like 3, transient receptor potential channel interacting)
- ALB (albumin)
- F13B (coagulation factor XIII B chain)
- APOA5 (apolipoprotein A5)
- UGT2B4 (UDP glucuronosyltransferase family 2 member B4)
- LBP (lipopolysaccharide binding protein)
- FYB2 (FYN binding protein 2)
- GCKR (glucokinase regulator)
- GLYAT (glycine-N-acyltransferase)
- SERPINA10 (serpin family A member 10)
- C8A (complement C8 alpha chain)
- GYS2 (glycogen synthase 2)
- SLC10A1 (solute carrier family 10 member 1)
- FTCD (formimidoyltransferase cyclodeaminase)
- ACSM2A (acyl-CoA synthetase medium chain family member 2A)
- HAO2 (hydroxyacid oxidase 2)
- UGT3A1 (UDP glycosyltransferase family 3 member A1)
- DIO1 (iodothyronine deiodinase 1)
- SERPIND1 (serpin family D member 1)
- LECT2 (leukocyte cell derived chemotaxin 2)
- APCS (amyloid P component, serum)
- HRG (histidine rich glycoprotein)
- LPA (lipoprotein(a))
- SLC22A25 (solute carrier family 22 member 25)
- DPYS (dihydropyrimidinase)
- NPC1L1 (NPC1 like intracellular cholesterol transporter 1)
- CYP2E1 (cytochrome P450 family 2 subfamily E member 1)
